# cellular response to chemical stress

Organism: Homo sapiens
Source: Harmonizome dataset GO Biological Process Annotations 2025
Set type: biological process
Association: gene-biological process associations from curated gene annotations
Measurement: association by literature curation

Genes (101):
- ABCC1 (ATP binding cassette subfamily C member 1 (ABCC1 blood group))
- ABL1 (ABL proto-oncogene 1, non-receptor tyrosine kinase)
- AIF1 (allograft inflammatory factor 1)
- ALDH3B1 (aldehyde dehydrogenase 3 family member B1)
- ATF4 (activating transcription factor 4)
- ATG7 (autophagy related 7)
- ATM (ATM serine/threonine kinase)
- ATP13A2 (ATPase cation transporting 13A2)
- BRF2 (BRF2 general transcription factor IIIB subunit)
- CAV1 (caveolin 1)
- CCS (copper chaperone for superoxide dismutase)
- CHCHD2 (coiled-coil-helix-coiled-coil-helix domain containing 2)
- CUL3 (cullin 3)
- DDX3X (DEAD-box helicase 3 X-linked)
- DHRS2 (dehydrogenase/reductase 2)
- EIF2S1 (eukaryotic translation initiation factor 2 subunit alpha)
- ERMP1 (endoplasmic reticulum metallopeptidase 1)
- ETV5 (ETS variant transcription factor 5)
- FANCC (FA complementation group C)
- FASN (fatty acid synthase)
- FOXO1 (forkhead box O1)
- FOXO3 (forkhead box O3)
- GPX1 (glutathione peroxidase 1)
- GPX5 (glutathione peroxidase 5)
- GPX7 (glutathione peroxidase 7)
- GPX8 (glutathione peroxidase 8 (putative))
- GSR (glutathione-disulfide reductase)
- HIF1A (hypoxia inducible factor 1 subunit alpha)
- HM13 (histocompatibility minor 13)
- HSPA1A (heat shock protein family A (Hsp70) member 1A)
- HSPA1B (heat shock protein family A (Hsp70) member 1B)
- HTRA2 (HtrA serine peptidase 2)
- KEAP1 (kelch like ECH associated protein 1)
- LONP1 (lon peptidase 1, mitochondrial)
- LRRC8D (leucine rich repeat containing 8 VRAC subunit D)
- LRRC8E (leucine rich repeat containing 8 VRAC subunit E)
- LRRK2 (leucine rich repeat kinase 2)
- MAPK8 (mitogen-activated protein kinase 8)
- MIA3 (MIA SH3 domain ER export factor 3)
- MLST8 (MTOR associated protein MLST8)
- MOGAT3 (monoacylglycerol O-acyltransferase 3)
- MSRA (methionine sulfoxide reductase A)
- MT3 (metallothionein 3)
- MTOR (mechanistic target of rapamycin kinase)
- NFE2L1 (NFE2 like bZIP transcription factor 1)
- NFE2L2 (NFE2 like bZIP transcription factor 2)
- NLK (nemo like kinase)
- NQO1 (NAD(P)H quinone dehydrogenase 1)
- NUDT2 (nudix hydrolase 2)
- PARK7 (Parkinsonism associated deglycase)
- PARP1 (poly(ADP-ribose) polymerase 1)
- PIK3CA (phosphatidylinositol-4,5-bisphosphate 3-kinase catalytic subunit alpha)
- PINK1 (PTEN induced kinase 1)
- PNPT1 (polyribonucleotide nucleotidyltransferase 1)
- PPARGC1A (PPARG coactivator 1 alpha)
- PPIA (peptidylprolyl isomerase A)
- PRDX2 (peroxiredoxin 2)
- PRDX3 (peroxiredoxin 3)
- PRDX5 (peroxiredoxin 5)
- PRKAA1 (protein kinase AMP-activated catalytic subunit alpha 1)
- PRKAA2 (protein kinase AMP-activated catalytic subunit alpha 2)
- PRKCI (protein kinase C iota)
- PRKD1 (protein kinase D1)
- PRKD2 (protein kinase D2)
- PRKN (parkin RBR E3 ubiquitin protein ligase)
- PRR5L (proline rich 5 like)
- PYCR1 (pyrroline-5-carboxylate reductase 1)
- PYCR2 (pyrroline-5-carboxylate reductase 2)
- PYROXD1 (pyridine nucleotide-disulphide oxidoreductase domain 1)
- RAD52 (RAD52 DNA repair protein)
- RBM11 (RNA binding motif protein 11)
- RBX1 (ring-box 1)
- RPTOR (regulatory associated protein of MTOR complex 1)
- SELENOS (selenoprotein S)
- SERPINB6 (serpin family B member 6)
- SESN2 (sestrin 2)
- SETX (senataxin)
- SIRT2 (sirtuin 2)
- SLC11A2 (solute carrier family 11 member 2)
- SLC25A24 (solute carrier family 25 member 24)
- SLC4A11 (solute carrier family 4 member 11)
- SNCA (synuclein alpha)
- SOD2 (superoxide dismutase 2)
- SRXN1 (sulfiredoxin 1)
- STK24 (serine/threonine kinase 24)
- STK25 (serine/threonine kinase 25)
- STK26 (serine/threonine kinase 26)
- STOX1 (storkhead box 1)
- STX2 (syntaxin 2)
- STX4 (syntaxin 4)
- SUMO4 (small ubiquitin like modifier 4)
- TBC1D24 (TBC1 domain family member 24)
- TMEM161A (transmembrane protein 161A)
- TRIM21 (tripartite motif containing 21)
- TRPV4 (transient receptor potential cation channel subfamily V member 4)
- UBL4A (ubiquitin like 4A)
- VKORC1L1 (vitamin K epoxide reductase complex subunit 1L1)
- VRK2 (VRK serine/threonine kinase 2)
- XBP1 (X-box binding protein 1)
- ZC3H12A (zinc finger CCCH-type containing 12A)
- ZFAND1 (zinc finger AN1-type containing 1)

Link: http://amigo.geneontology.org/amigo/term/GO:0062197
